GO term: regulation of intracellular pH
Species: Macaca mulatta
Database: Gene Ontology annotations
Description: Any process that modulates the internal pH of a cell, corresponding to a change in hydrogen ion concentration.
Identifier: GO:0051453
Synonyms: cell pH regulation; cellular hydrogen ion homeostasis; cellular pH regulation; pH regulation in cell; proton homeostasis; regulation of cell pH
Parent terms: is a regulation of pH; is a intracellular monoatomic cation homeostasis; is a regulation of biological quality
Child terms with annotated genes: intracellular pH reduction (31); intracellular pH elevation (7)
Aspect: biological process
Evidence codes: IBA biological aspect of ancestor; IEA electronic annotation

Genes annotated directly: involved in, IBA; IEA (8):
SLC9A2, ADCY10, SLC9A3, SLC9A6, SLC9A9, SLC9A8, SLC9A1, SLC9A5

Genes annotated directly: involved in, IBA (16):
- SLC4A7 (solute carrier family 4 member 7)
- ATP6AP1 (ATPase H+ transporting accessory protein 1)
- H9H3U7
- CA2 (carbonic anhydrase 2)
- LOC719662 (adenylate cyclase type 10)
- SLC9C2 (solute carrier family 9 member C2 (putative))
- SLC4A4 (solute carrier family 4 member 4)
- SLC4A1 (solute carrier family 4 member 1)
- SLC4A9 (solute carrier family 4 member 9)
- SLC4A5 (solute carrier family 4 member 5)
- SLC9C1 (solute carrier family 9 member C1)
- SLC4A10 (solute carrier family 4 member 10)
- SLC4A8 (solute carrier family 4 member 8)
- SLC4A2 (solute carrier family 4 member 2)
- SLC9A4 (solute carrier family 9 member A4)
- SLC9A7 (solute carrier family 9 member A7)

Genes annotated directly: involved in, IEA (7):
- ATP1A4 (ATPase Na+/K+ transporting subunit alpha 4)
- CHP1 (calcineurin like EF-hand protein 1)
- HVCN1 (hydrogen voltage gated channel 1)
- LACC1 (laccase domain containing 1)
- ROGDI (rogdi atypical leucine zipper)
- SLC26A6 (solute carrier family 26 member 6)
- TM9SF4 (transmembrane 9 superfamily member 4)

Further genes annotated to more specific terms (35):
CLN5 CLN6 RAB7A OCA2 CFTR TMEM87A PPT1 VMA12 TMEM175 RAB39A SLC26A3 LAMP2 UBE3A ATP6V1H RAB38 ATP6V1D SLC45A2 ATP6AP2 ATP6V1B1 TPCN2 SNAPIN TCIRG1 ATP6V0A2 ATP6V0A4 LAMP1
TMEM9 SLC7A11 RAB20 VMA22 GPR89A GRN ATP6V0A1 ATP6V0D2 CLN3 ATP6V1B2
